Organism: Homo sapiens
Source: miEAA, GO Annotations indirect mature

microRNAs (14):
hsa-miR-6758-5p, hsa-miR-6826-3p, hsa-miR-5088-3p, hsa-miR-6756-3p, hsa-miR-589-3p, hsa-miR-3976, hsa-miR-6749-3p, hsa-miR-570-3p, hsa-miR-4279, hsa-miR-3127-3p, hsa-miR-6856-5p, hsa-miR-6845-3p, hsa-miR-6795-3p, hsa-miR-6887-3p

microRNA set: retinal cell apoptotic process (GO:1990009)
